Organism: Homo sapiens
Source: DGIdb

Targets (6):
- CSF1R (colony stimulating factor 1 receptor): TTD
- KDR (kinase insert domain receptor): inhibitor; ChEMBL, GuideToPharmacology, TTD
- FLT1 (fms related receptor tyrosine kinase 1): inhibitor; ChEMBL, TTD
- FLT4 (fms related receptor tyrosine kinase 4): inhibitor; ChEMBL, TTD
- CD274 (CD274 molecule): JAX-CKB
- FGFR1 (fibroblast growth factor receptor 1): inhibitor; ChEMBL, GuideToPharmacology, TTD

Compound: SULFATINIB
